Organism: Homo sapiens
Source: miEAA, NPInter mature

microRNAs (10):
hsa-miR-361-3p, hsa-miR-491-3p, hsa-miR-452-3p, hsa-miR-136-3p, hsa-miR-145-3p, hsa-miR-670-5p, hsa-miR-384, hsa-miR-876-5p, hsa-miR-892c-3p, hsa-miR-4676-3p

microRNA set: NONHSAG052676
